Organism: Homo sapiens
Source: PathWhiz, Enrichment Map gene sets

Genes (14):
ACAA2, ACADL, ACADM, ACADS, ACADSB, ACADVL, ACAT1, ACSL1, CPT1A, CPT2, ECHS1, GCDH, HADHA, HADHB

Pathway: Ethylmalonic Encephalopathy
Identifier: PW000106
